# adult optic lobe

Organism: Drosophila melanogaster
Source: Alliance of Genome Resources curated wild-type expression

A region of the adult brain that processes visual information from the compound eyes.

Genes expressed here (209):
- DAT (Dopamine transporter): (adult stage, in situ reporter)
- rut: (adult stage, in situ reporter) PMID:1382471; (adult stage, transcript expression) PMID:1382471; 1 more
- grn: (embryonic stage 16, RNA in situ) PMID:7559649; (embryonic stage 15, RNA in situ) PMID:7559649; 5 more
- mim: (adult stage, in situ reporter) PMID:36067766
- Unc-115a (Uncoordinated 115a): (adult stage, in situ reporter)
- ap: (adult stage, in situ reporter) PMID:18403201
- bdl: (adult stage, immunohistochemistry) PMID:24174674; (pharate adult stage P8, immunohistochemistry) PMID:24174674
- msn: (adult stage, in situ reporter)
- kcc: (adult stage, immunohistochemistry) PMID:16943550
- dmGlut: (adult stage, in situ reporter)
- ChAT: (adult stage, in situ reporter) PMID:1374460; (adult stage, in situ reporter) PMID:18803813
- Lcch3 (Ligand-gated chloride channel homolog 3): (adult stage, northern) PMID:12390512
- CASK: (pharate adult stage P11(ii), immunohistochemistry) PMID:11409895; (pharate adult stage P12, immunohistochemistry) PMID:11409895; 16 more
- FMRFa: (adult stage, immunohistochemistry) PMID:21165976
- wal: (adult stage, in situ reporter)
- Rab14: (pupal stage P6, in situ reporter) PMID:22844416; (adult stage, in situ reporter) PMID:22844416; 1 more
- CanB2: (adult stage, RNA in situ) PMID:21917797
- Rtnl1: (adult stage, in situ reporter)
- e: (adult stage, in situ reporter) PMID:12205712; (adult stage, immunohistochemistry) PMID:12205712; 1 more
- chp: (pupal stage, protein expression) PMID:2143163
- TfAP-2: (adult stage, immunohistochemistry) PMID:24142897
- Rab1 (Rab1): (pupal stage P7, in situ reporter) PMID:22844416; (adult stage, in situ reporter) PMID:22844416; 1 more
- dlg1: (adult stage, immunohistochemistry) PMID:18501681; (adult stage, in situ reporter); 1 more
- pdm2: (embryonic stage, transcript expression) PMID:1881906
- Rab26: (adult stage, in situ reporter) PMID:22844416
- Syt1: (adult stage, immunohistochemistry) PMID:8229205
- Sema1a: (prepupal stage P4, immunohistochemistry) PMID:12436113; (prepupal stage P3, immunohistochemistry) PMID:12436113
- shi: (adult stage, RNA in situ) PMID:1478960
- Rab30: (adult stage, in situ reporter) PMID:22844416
- homer: (adult stage, immunohistochemistry) PMID:17460067
- pHCl-1: (adult stage, northern) PMID:12390512
- betaTub60D: (pharate adult stage P8, RNA in situ) PMID:2492243
- stg: (larval stage, transcript expression) PMID:1606618; (larval stage, in situ reporter) PMID:10101114
- dome: (adult stage, in situ reporter) PMID:23021220
- tau: (adult stage, western) PMID:11578871
- Pdf: (adult stage, immunohistochemistry) PMID:20011537
- slmo: (prepupal stage, in situ reporter) PMID:14673704; (prepupal stage P4, in situ reporter) PMID:14673704; 29 more
- Rab6: (pupal stage P7, in situ reporter) PMID:22844416; (pupal stage P6, in situ reporter) PMID:22844416; 1 more
- Pka-C1: (adult stage, RNA in situ) PMID:8352940
- nub (nubbin): (embryonic stage, transcript expression) PMID:1881906
- Snap25: (adult stage, northern) PMID:8226991
- tapas: (adult stage, in situ reporter)
- Slob: (adult stage, RNA in situ) PMID:16339006; (adult stage, RNA in situ) PMID:15005796; 2 more
- dally: (adult stage, in situ reporter)
- svp: (adult stage, in situ reporter)
- ey: (adult stage, in situ reporter) PMID:18403201
- Rab8: (adult stage, in situ reporter) PMID:22844416; (pupal stage P6, in situ reporter) PMID:22844416; 1 more
- Gyc76C: (adult stage, northern) PMID:7759483
- VGAT (Vesicular GABA Transporter): (adult stage, immunohistochemistry) PMID:20435823
- amon: (adult stage, in situ reporter) PMID:26536237
- Fas2: (adult stage, in situ reporter); (embryonic stage 16, immunohistochemistry) PMID:15385159; 1 more
- CrebA: (adult stage, transcript expression) PMID:1508208
- X11L: (pupal stage P6, immunohistochemistry) PMID:16380111
- nSyb: (adult stage, RNA in situ) PMID:8229205
- arm: (larval stage, protein expression) PMID:2261639
- drl: (adult stage, in situ reporter) PMID:9858681
- Eaat1: (adult stage, immunohistochemistry) PMID:15062101
- so: (embryonic stage 9, RNA in situ) PMID:7896096; (embryonic stage 9, immunohistochemistry) PMID:7896096; 2 more
- mGluR: (adult stage, immunohistochemistry) PMID:11536189
- pHCl-2: (adult stage, northern) PMID:12390512
- Dp: (third instar larval stage, RNA in situ) PMID:8537434
- l(1)sc: (embryonic stage, RNA in situ) PMID:16453781
- path: (third instar larval stage, in situ reporter) PMID:7796812
- Nckx30C (Nckx30C): (adult stage, RNA in situ) PMID:10545508
- Mdh2: (adult stage, in situ reporter)
- Flo2 (Flotillin 2): (adult stage, immunohistochemistry) PMID:16154361
- AstA: (adult stage, in situ reporter) PMID:22345563
- ato: (adult stage, in situ reporter) PMID:10774724
- fru (fruitless): (adult stage, immunohistochemistry) PMID:24440391; (third instar larval stage, RNA in situ) PMID:8790392; 1 more
- Rab39 (Rab39): (adult stage, in situ reporter) PMID:22844416; (pupal stage P6, in situ reporter) PMID:22844416; 1 more
- corto: (adult stage, in situ reporter)
- Plc21C: (adult stage, RNA in situ) PMID:2061323
- TyrRII: (adult stage, in situ reporter) PMID:25743690
- Gprk2: (larval stage, immunohistochemistry) PMID:9217001
- Appl: (pupal stage, transcript expression) PMID:2127912; (adult stage, transcript expression) PMID:2127912
- Fatp1: (adult stage, in situ reporter) PMID:22844251
- Rab3: (adult stage, in situ reporter) PMID:22844416; (pupal stage P6, in situ reporter) PMID:22844416; 1 more
- mir-210: (adult stage, in situ reporter) PMID:30011269
- spi: (adult stage, in situ reporter)
- Smr: (adult stage, in situ reporter)
- Rab35: (adult stage, in situ reporter) PMID:22844416; (pupal stage P7, in situ reporter) PMID:22844416; 1 more
- Frmd5: (adult stage, in situ reporter) PMID:36206744
- Rab9: (pupal stage P6, in situ reporter) PMID:22844416; (pupal stage P7, in situ reporter) PMID:22844416
- aop: (adult stage, in situ reporter)
- Bsg: (adult stage, in situ reporter)
- ort: (adult stage, RNA in situ) PMID:12390512; (adult stage, RNA in situ) PMID:16822982; 3 more
- Dop1R1 (Dopamine 1-like receptor 1): (adult stage, in situ reporter) PMID:27760793
- Mgtor: (adult stage, in situ reporter)
- for: (adult stage, immunohistochemistry) PMID:17701979; (adult stage, immunohistochemistry) PMID:23284741
- bwa: (embryonic stage 10, RNA in situ) PMID:15304339; (embryonic stage 11, RNA in situ) PMID:15304339
- Rab5: (pupal stage P6, in situ reporter) PMID:22844416; (adult stage, in situ reporter) PMID:22844416; 1 more
- qtc: (adult stage, RNA in situ) PMID:10747058
- cindr: (adult stage, in situ reporter)
- Rab23 (Rab23): (adult stage, in situ reporter) PMID:22844416
- dac: (pharate adult stage P8, immunohistochemistry) PMID:10821764; (pharate adult stage P12(ii), immunohistochemistry) PMID:10821764; 11 more
- Got1: (adult stage, in situ reporter)
- Rh7 (Rhodopsin 7): (adult stage, in situ reporter) PMID:28840790
- disco: (larval stage, in situ reporter) PMID:1901262
- fax (failed axon connections): (adult stage, in situ reporter)
- erm: (adult stage, in situ reporter) PMID:28894090
- Dll: (adult stage, in situ reporter) PMID:18403201; (adult stage, immunohistochemistry) PMID:26472170
- RabX6: (adult stage, in situ reporter) PMID:22844416
- BHD: (adult stage, northern) PMID:12390512
- CCHa1 (CCHamide-1): (adult stage, immunohistochemistry) PMID:30246807
- l(3)B12-3-31: (adult stage, in situ reporter)
- Rab2: (pupal stage P7, in situ reporter) PMID:22844416; (adult stage, in situ reporter) PMID:22844416; 1 more
- Cngl: (adult stage, RNA in situ) PMID:10886412
- CG42342: (adult stage, in situ reporter)
- drd: (adult stage, RNA in situ) PMID:12914675
- bi: (embryonic stage 12, in situ reporter) PMID:9108065
- Mab66B2: (pupal stage, protein expression) PMID:1431850
- Ca-alpha1T (Ca[2+]-channel protein alpha[[1]] subunit T): (adult stage, in situ reporter) PMID:26647714
- Vha68-2: (adult stage, in situ reporter)
- CanA-14F: (adult stage, RNA in situ) PMID:21917797
- Ggamma1 (G protein gamma subunit 1): (adult stage, northern) PMID:1372898
- ase: (embryonic stage 11, transcript expression) PMID:2461300; (embryonic stage 17, transcript expression) PMID:2461300; 6 more
- Fas3: (adult stage, in situ reporter)
- Rab7: (pupal stage P7, in situ reporter) PMID:22844416; (adult stage, in situ reporter) PMID:22844416; 1 more
- Dr: (embryonic stage 10, northern) PMID:8887329; (embryonic stage 9, northern) PMID:8887329; 1 more
- 18w (18 wheeler): (third instar larval stage, in situ reporter) PMID:7848870
- na: (adult stage, immunohistochemistry) PMID:12498692
- l(3)07615: (adult stage, in situ reporter)
- CG6927: (adult stage, northern) PMID:12390512
- Rab10: (adult stage, in situ reporter) PMID:22844416
- CanB: (adult stage, RNA in situ) PMID:21917797
- CG7985: (adult stage, in situ reporter)
- SecCl: (adult stage, northern) PMID:12390512
- NT1: (adult stage, RNA in situ) PMID:19018662
- lncRNA:Hsromega: (adult stage, in situ reporter) PMID:8641048
- sty: (adult stage, in situ reporter)
- Crz: (adult stage, in situ reporter) PMID:23197833
- CG16812: (adult stage, in situ reporter)
- Lac: (adult stage, in situ reporter)
- mahe: (third instar larval stage, immunohistochemistry) PMID:26400611
- CG1648: (adult stage, in situ reporter)
- mam (mastermind): (third instar larval stage, immunohistochemistry) PMID:8725234
- CaMKII: (pupal stage, RNA in situ) PMID:10403830
- bsh: (third instar larval stage, northern) PMID:8101170
- BNIP3: (adult stage, in situ reporter)
- Rab11: (pupal stage P7, in situ reporter) PMID:22844416; (pupal stage P6, in situ reporter) PMID:22844416; 1 more
- norpA: (adult stage, northern) PMID:2457447; (adult stage, western) PMID:8340420
- MCU: (adult stage, in situ reporter)
- aus (argus): (adult stage, in situ reporter) PMID:34085929
- ATPsynbeta: (adult stage, in situ reporter)
- Rab18: (adult stage, in situ reporter) PMID:22844416
- Gycalpha99B: (adult stage, immunohistochemistry) PMID:7797526; (adult stage, northern) PMID:7759483; 1 more
- Atpalpha (Na pump alpha subunit): (adult stage, immunohistochemistry) PMID:2540956; (adult stage, immunohistochemistry) PMID:20336468; 1 more
- Ent2: (adult stage, RNA in situ) PMID:20371825
- Cam: (adult stage, in situ reporter)
- RabX1: (adult stage, in situ reporter) PMID:22844416
- Octbeta3R: (adult stage, in situ reporter) PMID:25743690
- RabX4: (adult stage, in situ reporter) PMID:22844416
- l(3)09070: (adult stage, in situ reporter)
- Su(Tpl): (adult stage, in situ reporter)
- dom: (third instar larval stage, immunohistochemistry) PMID:11262242
- Gad1: (adult stage, in situ reporter)
- SerT (Serotonin transporter): (adult stage, immunohistochemistry) PMID:21314480
- RluA-1: (adult stage, in situ reporter) PMID:33028630
- nrv2: (adult stage, in situ reporter) PMID:19428365; (adult stage, in situ reporter) PMID:10452950; 3 more
- scro: (pupal stage, RNA in situ) PMID:31950355
- Rdl: (adult stage, northern) PMID:12390512; (adult stage, immunohistochemistry) PMID:19230663
- Gycbeta100B: (adult stage, in situ reporter) PMID:25732830; (adult stage, immunohistochemistry) PMID:7797526
- Rab21 (Rab21): (adult stage, in situ reporter) PMID:22844416
- ana: (larval stage, RNA in situ) PMID:7916657; (larval stage, immunohistochemistry) PMID:7916657
- acj6: (adult stage, immunohistochemistry) PMID:10804181
- Delta: (embryonic stage, transcript expression) PMID:16453806
- rst: (pupal stage P6, immunohistochemistry) PMID:16380111
- Flo1: (adult stage, immunohistochemistry) PMID:16154361
- Calr: (pupal stage P6, RNA in situ) PMID:14508319; (adult stage, RNA in situ) PMID:14508319; 2 more
- repo: (third instar larval stage, in situ reporter) PMID:7926782; (adult stage, in situ reporter)
- Pdfr: (adult stage, in situ reporter) PMID:19621061; (adult stage, in situ reporter) PMID:19038223
- dpa: (third instar larval stage, RNA in situ) PMID:7489728
- Rab4: (adult stage, in situ reporter) PMID:22844416
- SERCA: (adult stage, RNA in situ) PMID:7575407
- CG1640: (adult stage, in situ reporter)
- Rab19 (Rab19): (adult stage, in situ reporter) PMID:22844416
- CG6724: (adult stage, in situ reporter)
- stj: (adult stage, in situ reporter) PMID:18391075
- Alk: (adult stage, immunohistochemistry) PMID:21949657
- 14-3-3zeta: (adult stage, RNA in situ) PMID:8938125; (adult stage, transcript expression) PMID:1349290
- HisCl1: (adult stage, northern) PMID:12390512
- trx: (adult stage, in situ reporter)
- Nos: (prepupal stage, immunohistochemistry)
- emc: (adult stage, in situ reporter)
- nrv1: (adult stage, in situ reporter) PMID:10452950
- CG6983 (uncharacterized protein): (adult stage, in situ reporter)
- dlp: (adult stage, in situ reporter)
- Dg: (adult stage, immunohistochemistry) PMID:17215867
- Drep2: (adult stage, immunohistochemistry) PMID:25392983
- sNPF: (adult stage, in situ reporter) PMID:18803813; (adult stage, RNA in situ) PMID:18803813
- VGlut (Vesicular glutamate transporter): (adult stage, in situ reporter) PMID:18302156; (adult stage, immunohistochemistry) PMID:18302156
- PsGEF: (adult stage, in situ reporter) PMID:19422675
- per: (adult stage, in situ reporter) PMID:11106063; (adult stage, protein expression) PMID:1382123
- tap: (adult stage, in situ reporter) PMID:27385016
- Mvl: (adult stage, in situ reporter) PMID:7621816
- tll: (embryonic stage, RNA in situ) PMID:9334278; (adult stage, immunohistochemistry) PMID:24495972; 1 more
- sca: (third instar larval stage, transcript expression) PMID:2125959
- tutl: (pharate adult stage P8, immunohistochemistry) PMID:19906964; (adult stage, immunohistochemistry) PMID:19906964; 2 more
- TBPH: (adult stage, immunohistochemistry) PMID:19379745
- DopEcR: (adult stage, in situ reporter) PMID:24130506
- Fim (Fimbrin): (adult stage, in situ reporter)
- Mip: (adult stage, immunohistochemistry) PMID:21165976
- Cpn: (adult stage, protein expression) PMID:8094559
- Rab32: (adult stage, in situ reporter) PMID:22844416
- crb: (third instar larval stage, protein expression) PMID:28306104; (embryonic stage, immunohistochemistry) PMID:2344615
- yemG9.5: (adult stage, RNA in situ) PMID:1699639
- ds: (third instar larval stage, in situ reporter) PMID:7601355
- tws: (larval stage, RNA in situ) PMID:8382567; (larval stage, transcript expression) PMID:8382567
- Pdcd4: (adult stage, in situ reporter)

Further genes annotated to more specific terms (227):
Xpac, Akr1B, veli, Sox102F, Syn, Fer2LCH, DIP-epsilon, Optix, inaC, Ptp69D, gek, trp, SoxN, DIP-beta, fra, VhaSFD, Myo61F, Oamb, not, Pph13, aos, Egfr, dimm, b, Rh3,
orb2, RhoGEF2, gogo, Ggamma30A, wake, caps, onecut, Fic, alpha-Cat, msi, dpr11, NaCP60E, Myo10A, Ih, sdk, Gli, trpl, pnt, toy, Vha55, rau, Gsc, D, GABA-B-R2, lama,
E(spl)m7-HLH, Hs6st, Reph, alrm, sim, vnd, oc, mir-let7, E(spl)mdelta-HLH, Atg1, Rich, run, clu, CG7920, gcm, Gbeta76C, Abi, Dys, DIP-alpha, clumsy, Sh, ple, Arpc2, sif, CadN,
SK, w, CG7675, Nrx-1, Rab27, nAChRalpha4, kn, tim, B4, NetB, Srrm1, fusl, nAChRalpha3, DIP-zeta, Galphao, L, timeout, AstC-R1, amn, yki, nAChRalpha1, qvr, Pkn, Eps-15, Dysb,
stan, Bace, cry, GluClalpha, ITP, nAChRalpha2, hoe1, Nop56, Synj, VAChT, vkg, elav, CG14160, IA-2, dpr10, Bicra, DIP-theta, shakB, jus, nAChRalpha7, DIP-delta, robo1, CG42458, TkR99D, mir-1000,
Mmp2, CarT, Vmat, mge, shg, Eaat2, N, l(3)03773, DIP-eta, dpr6, Grik, br, CG30015, Ephrin, NetA, hth, SLC22A, kirre, KCNQ, Pak, Wnt4, Galphaq, CG11155, Vsx2, Inx2,
Lasp, trio, Pits, cpx, lncRNA:let7C, Dmtn, larp, Csp, ms(3)98B, RpL30, Oda, Eph, bel, Ntan1, AstC-R2, gce, fj, comt, Ugt36D1, Khc, Octbeta1R, sws, ct, dnc, Tlk,
DIP-gamma, uzip, GILT1, Con, Dh31, CG10376, nAChRalpha5, Amph, kis, moody, cac, Sytbeta, Rbp9, brp, sgg, E(spl)m8-HLH, Cbp53E, Pka-R2, rb, vig, Met, Vsx1, Mef2, slp1, CG44774,
vvl, blot, Frq1, ORMDL, nonA, mbl, Syx1A, jeb, pros, Sema1b, chn, Sec15, ogre, KaiR1D, sli, Orcokinin, nAChRbeta1, ImpL2, Ncc69, verm, CG33494, Rift, alpha-Man-Ia, Vdup1, t,
bero, nAChRbeta2

Identifier: FBbt:00003701
Synonyms: OL
Parent terms: is a multi-tissue structure; is a adult primary visual center; part of adult protocerebrum; part of visual system
Child terms with annotated genes: lamina (202); medulla (156); optic chiasma (32); optic lobe intrinsic columnar neuron (64); accessory medulla (7); lobula complex (68); adult optic lobe glial cell (46); cell body rind of adult optic lobe (29)
